Gene set: CTCF_A549_hg19_5 (part 2 of 2)
Species: Homo sapiens
Database: Harmonizome dataset ENCODE Transcription Factor Binding Site Profiles
Set type: transcription factor binding site profile
Association: gene-transcription factor binding site profile associations by binding of transcription factor near transcription start site of gene in cell line
Measurement: transcription factor DNA-binding by ChIP-seq

Genes, continued:
MINDY2, MINPP1, MIPEP, MIR100HG, MIR101-1, MIR1181, MIR1184-1, MIR1184-2, MIR1184-3, MIR1238, MIR124-3, MIR1243, MIR1245A, MIR1245B, MIR1252, MIR126, MIR1260B, MIR129-1, MIR130A, MIR1322, MIR138-1, MIR141, MIR143, MIR145, MIR148B,
MIR152, MIR153-1, MIR17, MIR17HG, MIR184, MIR18A, MIR1908, MIR191, MIR1915, MIR1915HG, MIR193A, MIR19A, MIR200C, MIR202, MIR20A, MIR22, MIR26A1, MIR2861, MIR29A, MIR3124, MIR3128, MIR3130-1, MIR3130-2, MIR3131, MIR3155A,
MIR3155B, MIR3158-1, MIR3158-2, MIR3185, MIR320B1, MIR33B, MIR3613, MIR3614, MIR3615, MIR3651, MIR3654, MIR3663, MIR3678, MIR375, MIR3925, MIR3939, MIR3940, MIR3960, MIR425, MIR4253, MIR4322, MIR4323, MIR4443, MIR4472-2, MIR4488,
MIR449A, MIR449B, MIR449C, MIR4500HG, MIR4505, MIR4513, MIR4514, MIR4531, MIR4536-1, MIR4540, MIR4645, MIR4647, MIR4652, MIR4664, MIR4672, MIR4677, MIR4678, MIR4686, MIR4687, MIR4690, MIR4695, MIR4709, MIR4712, MIR4724, MIR4738,
MIR4739, MIR4740, MIR4757, MIR4761, MIR4782, MIR4784, MIR484, MIR548W, MIR567, MIR589, MIR601, MIR614, MIR615, MIR630, MIR638, MIR646HG, MIR675, MIR708, MIR759, MIR769, MIR770, MIR92B, MIS18BP1, MISO1, MITD1,
MIX23, MKNK2, MLF2, MLLT1, MLLT11, MLNR, MMAA, MMGT1, MMP10, MND1, MOB3B, MORC2-AS1, MORC4, MORF4L1, MORF4L2, MORN3, MPC1, MPLKIP, MPV17, MPV17L2, MPZL1, MRAS, MREG, MRGPRF, MRGPRG,
MRGPRG-AS1, MRGPRX4, MRM1, MROH1, MROH8, MRPL10, MRPL11, MRPL17, MRPL23, MRPL30, MRPL34, MRPL38, MRPL39, MRPL4, MRPL41, MRPL42, MRPL58, MRPS12, MRPS2, MRPS33, MRPS34, MS4A15, MS4A6E, MS4A8, MSL3,
MST1P2, MT1DP, MT1IP, MTDH, MTERF1, MTF1, MTF2, MTFP1, MTFR1, MTHFD1L, MTHFD2, MTHFS, MTMR4, MTMR6, MTMR9, MTMR9LP, MTNR1A, MTRES1, MTX1, MUC1, MUCL1, MUCL3, MUS81, MVP, MXI1,
MYC, MYCL, MYCN, MYCNOS, MYEOV, MYH10, MYH16, MYH7B, MYL12A, MYL6, MYLIP, MYLK4, MYO15B, MYO18A, MYO19, MYO1B, MYO1D, MYO1F, MYO1H, MYO7A, MYOCD, MYOD1, MYOF, MYOM3, MYRF,
MZT2A, MZT2B, N4BP2, N4BP2L2, NAA20, NAA38, NAA50, NAAA, NABP2, NADK2, NAE1, NALF1, NANOS2, NAPA, NBN, NBPF10, NBPF15, NBPF7P, NBPF9, NCALD, NCBP2, NCBP3, NCEH1, NCKAP1, NCKIPSD,
NCOA2, NCOA4, NCOA7, NCOR2, NDE1, NDST3, NDUFA6, NDUFAB1, NDUFAF3, NDUFAF4, NDUFAF6, NDUFB10, NDUFB11, NDUFB6, NDUFB7, NDUFB9, NDUFV1, NECAB2, NECAP2, NECTIN1, NECTIN2, NEDD4, NEDD4L, NEFM, NEK1,
NEK5, NEK7, NEK8, NEMF, NES, NETO2, NEURL1B, NEURL3, NFASC, NFATC2, NFATC4, NFE2L2, NFIB, NFKB2, NFKBIA, NFKBIL1, NGDN, NGFR, NHEJ1, NHERF1, NHLRC1, NHS, NHSL1-AS1, NHSL2, NHSL3,
NIBAN2, NIP7, NIPAL1, NIPAL3, NIPSNAP2, NIT1, NKAIN2, NKAIN3, NKD2, NLE1, NLRX1, NMB, NME1, NME1-NME2, NME2, NME3, NME9, NMNAT1, NMUR1, NOB1, NOC3L, NOG, NOL11, NOL3, NOL4L,
NOL7, NOL9, NOM1, NOMO1, NOMO2, NOMO3, NOP10, NOP53, NOTUM, NOXA1, NPAS2, NPAT, NPBWR1, NPC1, NPC2, NPDC1, NPFF, NPPA-AS1, NPPC, NPR1, NPR2, NPR3, NPTX1, NPY1R, NPY2R,
NQO2, NR0B1, NR2C1, NR2F1, NR2F2, NR4A1, NR6A1, NRARP, NRF1, NRG1, NRG2, NRGN, NRN1L, NRP1, NRTN, NRXN2, NSA2, NSFL1C, NSG1, NSG2, NSMCE4A, NSUN4, NT5C, NTMT1, NTRK1,
NTRK2, NTRK3, NTS, NUDT15, NUDT17, NUDT19, NUDT3, NUDT8, NUGGC, NUP205, NUS1, NXN, NXPH3, NYAP1, OCIAD2, OCRL, ODAD1, ODAD3, ODAD4, ODR4, OLFML2A, OLFML2B, OLFML3, OMA1, OMP,
OPN5, OPTN, OR2A14, OR2L13, OR4F16, OR4F21, OR4F29, OR4F3, OR4K2, OR4S1, OR5T1, ORAI1, ORC1, ORC2, ORC4, ORC6, OS9, OSBPL3, OSBPL7, OSGEPL1, OTOP2, OTUD3, OVCA2, OXCT2, OXR1,
OXT, OXTR, P2RX4, P2RY1, P2RY11, P2RY13, P2RY2, P3H2, P3H4, P4HA1, P4HTM, PABPC1L, PABPC4, PACS1, PAFAH2, PAGR1, PAIP1, PAIP2, PAK1, PAK6, PALM3, PANK2, PAQR4, PARL, PARM1,
PARP1, PARP14, PARP3, PARP6, PARVA, PATZ1, PAWR, PAX2, PAX5, PAX9, PAXBP1, PBLD, PCBD2, PCBP2, PCDH1, PCDH12, PCDHA11, PCDHA12, PCDHA13, PCDHA2, PCDHA3, PCDHA4, PCDHA5, PCDHA6, PCDHA7,
PCDHA8, PCDHA9, PCDHAC1, PCDHB11, PCDHB12, PCDHB13, PCDHB14, PCDHB16, PCDHB2, PCDHB5, PCDHB6, PCDHB7, PCDHB8, PCDHB9, PCDHGA1, PCDHGA12, PCDHGA2, PCDHGA5, PCDHGA7, PCDHGB1, PCDHGB3, PCDHGB4, PCDHGB5, PCDHGB6, PCDHGB7,
PCDHGC3, PCGF1, PCIF1, PCM1, PCNA, PCNP, PCNX1, PCOLCE, PCOTH, PCP4, PCSK7, PDE11A, PDE4A, PDE5A, PDE9A, PDGFA, PDGFC, PDGFD, PDGFRA, PDGFRL, PDK2, PDRG1, PDS5A, PDS5B, PDZD9,
PEAR1, PEG10, PELO, PENK, PERP, PES1, PEX1, PEX10, PEX26, PEX5, PEX7, PFDN2, PFDN4, PFKFB4, PFN3, PGAM1, PGAP4, PGBD2, PGCKA1, PHACTR4, PHAX, PHF7, PHLDA1, PHLDA2, PHLDB1,
PHLDB3, PHLPP1, PHTF2, PI4K2B, PIERCE1, PIEZO1, PIGC, PIGH, PIGO, PIGV, PIGW, PIGZ, PIK3AP1, PIK3CA, PIK3IP1, PIK3R2, PIM2, PINK1, PINX1, PIP5K1C, PIR, PITPNC1, PITPNM1, PIWIL3, PKIG,
PKN1, PKN2, PKN3, PKNOX2, PLA2G10, PLAUR, PLCB1, PLCB3, PLCD3, PLCL1, PLCL2, PLEC, PLEKHA3, PLEKHA6, PLEKHA7, PLEKHA8P1, PLEKHG2, PLEKHG4, PLEKHJ1, PLK2, PLK3, PLPP3, PLPP6, PLRG1, PLXDC1,
PLXNA2, PLXNB3, PLXNC1, PMPCB, PNMT, PNPLA7, POC1B, POC1B-GALNT4, POFUT3, POGLUT2, POLG2, POLM, POLQ, POLR1F, POLR1G, POLR2C, POLR2D, POLR2H, POLR2J, POLR2J2, POLR2J3, POLR2J4, POLR3A, POLR3B, POLR3E,
POLR3H, POM121L2, POMK, PON3, POP7, POU2AF3, POU2F1, POU2F2, POU2F3, POU4F1, POU6F1, PPA2, PPARD, PPFIBP2, PPIB, PPIF, PPIL4, PPIP5K1, PPL, PPM1D, PPM1F, PPM1G, PPM1H, PPM1J, PPME1,
PPOX, PPP1CA, PPP1CB, PPP1R14A, PPP1R3B, PPP1R3C, PPP1R3E, PPP1R9A, PPP2CB, PPP2R5E, PPP3R1, PPP4R2, PPP5C, PPP6C, PPP6R2, PPRC1, PPY, PRAC2, PRAME, PRDM1, PRDM16, PRDM4, PRDM8, PRDM9, PRDX5,
PRELID2, PREP, PRICKLE1, PRICKLE2, PRICKLE3, PRICKLE4, PRIM2, PRKAA1, PRKAB1, PRKAB2, PRKAG1, PRKCE, PRKCG, PRKCQ, PRKCSH, PRKY, PRLHR, PRMT1, PRMT2IP, PRMT3, PRMT5, PRND, PRNT, PRPF18, PRPF38A,
PRPF4, PRPF40A, PRPF40B, PRPF6, PRPH, PRPS1, PRR14, PRR5, PRRC2C, PRSS12, PRSS27, PRSS30P, PRSS33, PRSS35, PRSS42P, PRSS48, PRSS50, PRSS56, PRUNE1, PSCA, PSD3, PSG1, PSG10P, PSG11, PSG2,
PSG3, PSG4, PSG5, PSG6, PSG7, PSG8, PSG9, PSMB4, PSMB7, PSMC3IP, PSMC4, PSMD1, PSMD11, PSMD3, PSMD6, PSMD9, PSMF1, PSMG2, PSORS1C2, PSTK, PSTPIP2, PTBP3, PTDSS2, PTGES2, PTGR1,
PTGS2, PTH2, PTH2R, PTHLH, PTK6, PTMA, PTMS, PTP4A2, PTPN18, PTPN6, PTPN9, PTPRCAP, PTPRE, PTPRF, PTPRK, PTPRM, PTPRU, PTRHD1, PTTG1IP, PUM2, PUS7L, PVRIG, PXDN, PXK, PXN,
PXT1, PXYLP1, PYGB, PYGO2, PYM1, PYROXD1, QDPR, QPCT, QPCTL, QRFP, QRICH1, QTRT1, R3HCC1, RAB11A, RAB13, RAB14, RAB27A, RAB2B, RAB32, RAB33B, RAB34, RAB3IP, RAB5IF, RAB8A, RAB9A,
RABAC1, RABGGTA, RAC3, RAD51D, RAD51L3-RFFL, RAD52, RADIL, RAI1, RALGAPB, RALGDS, RAMP1, RAN, RAP2C, RAPGEF3, RARS1, RASA4CP, RASAL1, RASD1, RASGEF1A, RASGEF1C, RASGRP1, RASGRP2, RASIP1, RASSF5, RAVER2,
RBBP5, RBBP6, RBIS, RBM10, RBM15, RBM15B, RBM17, RBM19, RBM22, RBM24, RBM45, RBM46, RBM48, RBM4B, RBMS3, RBPJL, RCAN2, RCCD1, RCOR1, RCOR2, RCOR3, RCVRN, RDH5, REEP5, RELT,
REPS1, RERG, RETREG2, REV1, REX1BD, REXO1, RFFL, RFK, RGL2, RGMA, RGMB, RGPD5, RGPD6, RGPD8, RGS10, RGS2, RGS20, RGS3, RGS9, RHCG, RHOC, RHOF, RHOG, RHOQ, RHOT1,
RHOT2, RHOV, RIGI, RILP, RILPL1, RIMBP3, RIMBP3B, RIMBP3C, RIN1, RIN2, RINT1, RIPK4, RIPOR3, RMDN1, RND2, RND3, RNF122, RNF126, RNF139, RNF141, RNF144A, RNF146, RNF150, RNF207, RNF214,
RNF215, RNF216, RNF216P1, RNF224, RNF24, RNF39, RNF43, RNF7, RNLS, ROBO2, ROBO3, ROM1, ROR1, ROR2, RP9, RP9P, RPAP3, RPGR, RPIA, RPL10, RPL10A, RPL11, RPL13AP6, RPL18A, RPL26,
RPL26L1, RPL27, RPL28, RPL32, RPL32P3, RPL36, RPL36A, RPL36A-HNRNPH2, RPL38, RPL39L, RPL5, RPLP0, RPN2, RPP14, RPP25, RPP25L, RPP30, RPP40, RPRM, RPRML, RPS14, RPS15, RPS17, RPS19, RPS20,
RPS26, RPS29, RPS3A, RPS4X, RPS6KA1, RPSA, RPUSD2, RRAD, RRAGA, RRAGB, RRBP1, RRH, RRM2, RRN3P1, RRP1, RRP9, RRS1, RSAD1, RSF1, RSKR, RSPH3, RSPH6A, RTL9, RTN4, RTN4R,
RTN4RL1, RUFY2, RUFY4, RUSC1-AS1, RUSC2, RUVBL2, RWDD3, RXFP3, S100A1, SAA3P, SAAL1, SACK1D, SACK1H, SAE1, SAMD10, SAMD4B, SAMD5, SAP25, SARS2, SAT1, SATB2, SATL1, SAXO4, SBDS, SBDSP1,
SBF1, SBK2, SCAF11, SCAF8, SCAI, SCAND1, SCAP, SCARA5, SCARNA11, SCARNA16, SCARNA2, SCARNA20, SCG2, SCGB1C1, SCGB2A1, SCMH1, SCN2A, SCN3A, SCN5A, SCN8A, SCNN1G, SCO2, SCRN2, SDC1, SDF2L1,
SDK1, SDK2, SEC14L1, SEC14L5, SEC24B, SEC24B-AS1, SEC31B, SEC61A2, SECISBP2, SECISBP2L, SEL1L3, SELENOM, SELENON, SELL, SEMA3C, SEMA3F, SEMA5A, SEMA5B, SEMA6A, SEMA6B, SENP3, SENP3-EIF4A1, SEPT5-GP1BB, SEPTIN7, SEPTIN7P9,
SEPTIN9, SERF2, SERHL2, SERPINE2, SERTAD1, SERTAD3, SETBP1, SF3A2, SF3A3, SFMBT1, SFN, SFR1, SFRP4, SFTPA2, SGCE, SGMS1, SGPL1, SGPP1, SGSM2, SH2B3, SH2D3A, SH2D4A, SH2D4B, SH3BP5L, SH3GL1,
SH3GL3, SH3GLB1, SH3GLB2, SH3KBP1, SH3RF3, SHB, SHBG, SHISA7, SHROOM1, SIGLECL1, SIK2, SIPA1, SIRT4, SIRT5, SIX5, SLC11A2, SLC12A2, SLC12A5, SLC12A9, SLC13A5, SLC14A1, SLC14A2, SLC16A1, SLC16A11, SLC16A14,
SLC16A6, SLC17A5, SLC18B1, SLC1A4, SLC20A1, SLC22A23, SLC22A8, SLC23A3, SLC25A1, SLC25A10, SLC25A19, SLC25A22, SLC25A44, SLC25A45, SLC25A48, SLC25A5, SLC25A5-AS1, SLC25A51, SLC26A10P, SLC26A2, SLC26A5, SLC26A6, SLC27A2, SLC27A4, SLC29A3,
SLC2A13, SLC2A4, SLC2A8, SLC30A1, SLC30A4, SLC30A5, SLC31A2, SLC32A1, SLC33A2, SLC34A1, SLC35B1, SLC35B2, SLC35E2A, SLC35E2B, SLC35E4, SLC35F3, SLC36A1, SLC37A4, SLC38A10, SLC39A13, SLC39A14, SLC39A8, SLC43A2, SLC48A1, SLC4A8,
SLC4A9, SLC52A3, SLC5A10, SLC5A5, SLC60A2, SLC61A1, SLC66A1LP, SLC6A4, SLC6A6, SLC7A2, SLC7A6, SLC7A7, SLC9A1, SLC9A4, SLC9A7, SLC9C1, SLCO3A1, SLCO4C1, SLIRP, SLIRP-OT1, SLIT3, SLITRK5, SLX1A, SLX1A-SULT1A3, SLX1B,
SLX1B-SULT1A4, SMA4, SMAGP, SMARCC2, SMARCD1, SMCO4, SMG7-AS1, SMIM12, SMIM29, SMIM3, SMIM5, SMIM8, SMNDC1, SMOC1, SMPD4, SMPDL3A, SMTN, SMYD5, SNAI1, SNAI2, SNAI3, SNAPC4, SNAPC5, SNAR-A1, SNAR-A10,
SNAR-A11, SNAR-A12, SNAR-A13, SNAR-A14, SNAR-A2, SNAR-A3, SNAR-A4, SNAR-A5, SNAR-A6, SNAR-A7, SNAR-A8, SNAR-A9, SNAR-B1, SNAR-B2, SNAR-C1, SNAR-C2, SNAR-C3, SNAR-C4, SNAR-C5, SNAR-D, SNAR-F, SNAR-G1, SNAR-G2, SNHG11, SNHG20,
SNHG7, SNORA13, SNORA17A, SNORA17B, SNORA6, SNORA70, SNORA71D, SNORA71E, SNORA7A, SNORA84, SNORD111B, SNORD124, SNORD126, SNORD139, SNORD15A, SNORD1C, SNORD32A, SNORD33, SNORD34, SNORD35A, SNORD36A, SNORD36C, SNORD54, SNORD60, SNORD83A,
SNRPC, SNRPD1, SNRPD2, SNRPE, SNTA1, SNUPN, SNW1, SNX10, SNX13, SNX15, SNX17, SNX18, SNX19, SNX29P1, SNX33, SNX7, SOAT1, SOCS1, SOCS2, SOCS3, SOD2, SOFU1, SORCS2, SORCS3, SORL1,
SORT1, SOS1, SOST, SOX15, SP1, SP5, SP8, SP9, SPACDR, SPAG1, SPAG8, SPAG9, SPART-AS1, SPATA20, SPATA24, SPATA2L, SPATA31E1, SPDL1, SPDYE2, SPDYE2B, SPDYE6, SPECC1, SPEF1, SPEF2, SPEG,
SPG11, SPHK1, SPIN1, SPMIP4, SPMIP8, SPNS1, SPOCD1, SPOCK1, SPP1, SPR, SPRR1B, SPRY4, SPRYD4, SPRYD7, SPSB2, SPTB, SPTLC2, SRCIN1, SRD5A3, SRF, SRGAP1, SRP9, SRRM3, SRRM4, SRSF4,
SRSF8, SRSF9, SRXN1, SSBP1, SSH2, SSNA1, SSTR5, ST13P4, ST3GAL5, ST6GAL1, ST8SIA1, STAG1, STAG2, STAM2, STARD10, STAT3, STAT6, STAU2, STBD1, STEAP1, STEAP1B, STEAP2, STIM1, STK10, STK17A,
STK3, STK32B, STK38L, STK39, STK4, STMP1, STOML1, STOX1, STPG1, STRA13, STUM, STX16, STX16-NPEPL1, STX3, STX8, STXBP3, STYK1, SUDS3, SUFU, SUGCT, SUGT1, SULF2, SUN5, SUOX, SVIL,
SVIP, SYCE3, SYCP2L, SYMPK, SYNGAP1, SYNJ2, SYNM, SYNPO2, SYNRG, SYS1, SYS1-DBNDD2, SYT12, SYT17, SYT8, SYTL2, TACR1, TADA2B, TAF12, TAF15, TAF1C, TAF3, TAF6L, TAF7, TAFA2, TAFA3,
TAMM41, TANGO6, TAS1R1, TAS2R38, TASOR2, TATDN1, TBC1D14, TBC1D20, TBC1D21, TBC1D24, TBC1D4, TBC1D8, TBC1D9B, TBX1, TBX10, TBX21, TBX3, TBX6, TCAF1, TCAF2, TCEA2, TCEAL1, TCERG1, TCF12, TCF7L1,
TCHP, TCN2, TCP11, TCTN3, TDP2, TDRD3, TDRD7, TEAD2, TEDC1, TEKT4, TELO2, TERC, TESC, TESK1, TEX261, TEX264, TEX55, TFAM, TFAP2C, TFE3, TFEB, TFPI2, TGFA, TGFB1, TGFB1I1,
TGFB3, TGM2, TH, THAP10, THAP11, THAP2, THBD, THBS1, THBS3, THEM6, THOC2, THOC5, THRB, THUMPD1, TIGD2, TIGD6, TIMCC, TIMM22, TIMM44, TINF2, TIPARP, TIPARP-AS1, TIPE2, TIPRL, TK1,
TLCD1, TLCD3B, TLCD4-RWDD3, TLE1, TLE3, TLL2, TLN1, TLN2, TLR1, TLR10, TLR3, TLR5, TLR6, TM2D3, TM4SF18, TM7SF2, TM7SF3, TMBIM1, TMBIM4, TMBIM6, TMC5, TMC7, TMCC2, TMCO6, TMEFF2,
TMEM102, TMEM105, TMEM106A, TMEM106C, TMEM109, TMEM114, TMEM121, TMEM121B, TMEM127, TMEM134, TMEM141, TMEM158, TMEM161A, TMEM167B, TMEM170A, TMEM179B, TMEM184A, TMEM185B, TMEM192, TMEM200C, TMEM221, TMEM230, TMEM238, TMEM260, TMEM266,
TMEM267, TMEM272, TMEM31, TMEM44, TMEM50A, TMEM51, TMEM51-AS1, TMEM60, TMEM64, TMEM65, TMEM74B, TMEM80, TMEM82, TMEM92, TMEM95, TMOD4, TMPO, TMPRSS9, TMSB15A, TMSB15B, TMT1B, TMTC2, TNFAIP3, TNFAIP8L2-SCNM1, TNFRSF10D,
TNFRSF11A, TNFRSF12A, TNFRSF13C, TNFRSF14, TNFRSF21, TNNI2, TNNT2, TNR, TNS2, TOMM20L, TOMM22, TOMM40L, TOMM5, TOMM6, TONSL, TOP1P1, TOR2A, TOR4A, TOX, TOX4, TP53, TP53BP1, TP53BP2, TP53I11, TP53I3,
TPD52L1, TPD52L2, TPGS1, TPH2, TPM4, TPR, TPTE2P1, TPTE2P6, TRABD2A, TRADD, TRAF6, TRAM1, TRAM2, TRAPPC2L, TRAPPC3, TRAPPC5, TREX1, TRIB1, TRIB2, TRIM13, TRIM14, TRIM3, TRIM45, TRIM46, TRIM47,
TRIM5, TRIM65, TRIM8, TRIM9, TRIO, TRIP10, TRIR, TRMO, TRMT112, TRPC3, TRPC4AP, TRPC7, TRPV2, TRRAP, TSC22D2, TSC22D3, TSEN54, TSFM, TSHR, TSLIG3C, TSPAN12, TSPAN15, TSPAN17, TSPAN6, TSR1,
TSSC4, TTC19, TTC21B, TTC31, TTC33, TTC5, TTC9B, TTLL1, TTLL11, TTLL12, TTLL4, TTPAL, TUBA1B, TUBB2A, TUBBP5, TUBE1, TUBGCP2, TUFM, TXNDC9, TXNRD1, TYRO3, TYSND1, TYW1, TYW1B, TYW3,
U2AF1, U2AF2, UBAC1, UBAC2, UBAC2-AS1, UBALD1, UBE2E3, UBE2G1, UBE2G2, UBE2L6, UBE2O, UBE2Q1, UBE2Q2P1, UBE2T, UBE3D, UBE4B, UBFD1, UBQLN1, UBR2, UBR7, UBTD2, UBXN1, UBXN4, UCHL3, UCKL1,
UGT1A5, ULBP3, ULK2, ULK3, ULK4P1, ULK4P2, ULK4P3, UMODL1-AS1, UNC13D, UNC45A, UNC5CL, UNK, UNKL, UPK2, UQCC2, UQCC4, UQCR11, UQCRC1, UQCRQ, USB1, USF2, USH1G, USO1, USP15, USP2,
USP22, USP4, USP42, USP43, USP48, UTP23, UTP25, UTP3, UTP6, VASP, VAV2, VBP1, VCL, VDR, VEGFA, VEZT, VIPAS39, VKORC1, VMO1, VN1R2, VNN1, VPS13C, VPS13D, VPS18, VPS26A,
VPS35, VPS35L, VPS36, VPS37D, VPS4A, VSIR, VSTM2B, VSTM2L, VSX1, VTA1, VTRNA1-2, VTRNA2-1, VWA2, WAPL, WARS1, WASF1, WBP2, WDR18, WDR25, WDR38, WDR41, WDR70, WDR73, WDR88, WDR89,
WFDC10A, WFDC9, WIF1, WNK1, WNT1, WNT11, WNT2B, WNT7A, WNT7B, WNT9A, WRNIP1, WSCD1, WT1, WT1-AS, WWC1, WWOX, XDH, XKR9, XRCC5, XTBD1, XXYLT1, XYLB, YAF2, YARS2, YBX2,
YDJC, YJU2, YLPM1, YOD1, YPEL2, YTHDF1, YTHDF2, YWHAG, YY1, ZAR1L, ZBBX, ZBED3, ZBTB11, ZBTB33, ZBTB34, ZBTB39, ZBTB45, ZBTB7B, ZC3H10, ZC3H12C, ZC3H7A, ZCCHC18, ZCCHC4, ZCCHC9, ZDHHC1,
ZDHHC13, ZDHHC18, ZDHHC22, ZDHHC8BP, ZFAND4, ZFAND6, ZFC3H1, ZFP36L1, ZFP36L2, ZFP62, ZFP64, ZFP91, ZFP91-CNTF, ZFTA, ZFTRAF1, ZFX, ZFY, ZFYVE9, ZGPAT, ZHX2, ZMYM2, ZMYND10, ZNF114, ZNF142, ZNF185,
ZNF212, ZNF219, ZNF236, ZNF25, ZNF250, ZNF251, ZNF268, ZNF280B, ZNF282, ZNF3, ZNF319, ZNF34, ZNF341, ZNF354A, ZNF398, ZNF417, ZNF425, ZNF436, ZNF436-AS1, ZNF503, ZNF503-AS2, ZNF511, ZNF554, ZNF576, ZNF580,
ZNF582, ZNF593, ZNF594, ZNF607, ZNF616, ZNF638, ZNF639, ZNF674, ZNF684, ZNF687, ZNF692, ZNF7, ZNF703, ZNF706, ZNF746, ZNF767P, ZNF777, ZNF778, ZNF783, ZNF786, ZNF821, ZNF843, ZNHIT2, ZNHIT6, ZNRD2,
ZNRF1, ZNRF2, ZPBP, ZRANB2, ZSCAN10, ZSCAN2, ZSCAN20, ZSCAN25, ZSWIM6, ZSWIM7, ZW10, ZYX, ZZZ3
